GO term: single-stranded 3'-5' DNA helicase activity
Species: Homo sapiens
Database: Gene Ontology annotations
Description: Catalysis of the reaction: ATP + H2O = ADP + phosphate, in the presence of single-stranded DNA; drives the unwinding of the DNA helix in the direction 3' to 5'.
Identifier: GO:1990518
Parent terms: is a single-stranded DNA helicase activity; is a 3'-5' DNA helicase activity
Aspect: molecular function
Evidence codes: IBA biological aspect of ancestor; IDA direct assay

Genes annotated directly (3):
- DHX9 (DExH-box helicase 9): enables, IDA PMID:20669935; IDA PMID:24049074
- MCM6 (minichromosome maintenance complex component 6): contributes to, IBA
- HELQ (helicase, POLQ like): enables, IDA PMID:11751861; IDA PMID:34316696; IDA PMID:34937945
